Organism: Homo sapiens
Source: Harmonizome dataset HMDB Metabolites of Enzymes
Set type: metabolite
Association: protein-metabolite associations by manual literature curation
Measurement: association by literature curation

Genes (8):
ENPP6 MOGAT3 MOGAT1 ACP6 LIPE MOGAT2 AGK MGLL

Gene list: MG(0:0/24:6(6Z,9Z,12Z,15Z,18Z,21Z)/0:0)
Link: http://www.hmdb.ca/metabolites/HMDB11560
